Relations of Homo sapiens MATN4 in curated interaction databases, through Pathway Commons

MATN4 interacts with ACSF3 (IntAct/BioGRID) [PMID 32296183]; ARG2 (IntAct/BioGRID) [PMID 28514442, 33961781]; BCS1L (IntAct/BioGRID) [PMID 28514442, 33961781]; CILP2 (IntAct/BioGRID) [PMID 28514442, 33961781]; ENKD1 (IntAct/BioGRID) [PMID 32296183]; ERF (BioGRID) [PMID 33961781]; GMEB1 (IntAct/BioGRID) [PMID 28514442, 33961781]; GORASP2 (IntAct/BioGRID) [PMID 32296183]; HAX1 (BioGRID) [PMID 20171186]; HSPA5 (BioGRID) [PMID 33961781]; MATN1 (IntAct/BioGRID/HPRD) [PMID 11896063, 28514442, 33961781]; MATN2 (BioGRID/HPRD) [PMID 11896063]; MATN3 (HPRD) [PMID 11896063]; MYC (IntAct) [PMID 21150319]; NACC1 (IntAct/BioGRID) [PMID 28514442, 33961781]; NTAQ1 (IntAct/BioGRID) [PMID 32296183]; PPP1R13B (IntAct/BioGRID) [PMID 32296183]; REPIN1 (BioGRID) [PMID 33961781]; SDCBP (IntAct/BioGRID) [PMID 32296183]; VIPAS39 (IntAct/BioGRID) [PMID 28514442, 33961781]; VPS33B (IntAct/BioGRID) [PMID 28514442, 33961781]; ZMYM2 (IntAct/BioGRID) [PMID 28514442, 33961781].